Organism: Homo sapiens
Source: miEAA, NPInter mature

microRNAs (43):
hsa-miR-1183, hsa-miR-1246, hsa-miR-1278, hsa-miR-1303, hsa-miR-141-3p, hsa-miR-144-3p, hsa-miR-145-3p, hsa-miR-151a-3p, hsa-miR-1915-3p, hsa-miR-205-3p, hsa-miR-302a-3p, hsa-miR-302b-3p, hsa-miR-302c-3p, hsa-miR-302d-3p, hsa-miR-3120-3p, hsa-miR-3130-3p, hsa-miR-3145-3p, hsa-miR-3148, hsa-miR-3163, hsa-miR-3180-3p, hsa-miR-3189-3p, hsa-miR-340-3p, hsa-miR-362-3p, hsa-miR-372-3p, hsa-miR-374a-3p,
hsa-miR-379-3p, hsa-miR-380-3p, hsa-miR-382-3p, hsa-miR-411-3p, hsa-miR-432-3p, hsa-miR-4328, hsa-miR-486-3p, hsa-miR-493-3p, hsa-miR-496, hsa-miR-500b-5p, hsa-miR-561-3p, hsa-miR-562, hsa-miR-567, hsa-miR-568, hsa-miR-570-3p, hsa-miR-589-3p, hsa-miR-656-3p, hsa-miR-888-3p

microRNA set: RPE
